SPHINGOSINE 1-PHOSPHATE
Homo sapiens, DGIdb

Targets (9):
- GPR12 (G protein-coupled receptor 12): agonist; GuideToPharmacology
- GPR3 (G protein-coupled receptor 3): agonist; GuideToPharmacology
- GPR63 (G protein-coupled receptor 63): agonist; GuideToPharmacology
- P2RY10 (P2Y receptor family member 10): agonist; GuideToPharmacology
- S1PR1 (sphingosine-1-phosphate receptor 1): agonist; GuideToPharmacology
- S1PR2 (sphingosine-1-phosphate receptor 2): agonist; GuideToPharmacology
- S1PR3 (sphingosine-1-phosphate receptor 3): agonist; GuideToPharmacology
- S1PR4 (sphingosine-1-phosphate receptor 4): agonist; GuideToPharmacology
- S1PR5 (sphingosine-1-phosphate receptor 5): agonist; GuideToPharmacology
